# mitochondrial proton-transporting ATP synthase complex binding

Organism: Saccharomyces cerevisiae S288C
Source: Gene Ontology annotations
Aspect: molecular function
Evidence codes: IDA direct assay

Binding to a mitochondrial proton-transporting ATP synthase complex.

Genes annotated directly (1):
- MIC10 (Mic10p): enables, IDA (part of cristae formation; occurs in mitochondrial crista junction) PMID:35081352

Identifier: GO:0140260
Parent terms: is a protein-containing complex binding
